Organism: Homo sapiens
Source: miEAA, miRTarBase mature

microRNAs (19):
hsa-let-7a-2-3p hsa-let-7g-3p hsa-miR-124-3p hsa-miR-125b-5p hsa-miR-1295b-3p hsa-miR-15a-3p hsa-miR-193b-3p hsa-miR-320a-3p hsa-miR-376a-3p hsa-miR-376b-3p hsa-miR-4428 hsa-miR-4457 hsa-miR-4681 hsa-miR-4717-5p hsa-miR-4759 hsa-miR-5704 hsa-miR-577 hsa-miR-6856-3p hsa-miR-6888-5p

microRNA set: SNRPB
